Gene set: PMC2464594__F4
Species: Homo sapiens
Database: Harmonizome dataset PFOCR Pathway Figure Associations 2023
Description: Oct-4 Targets in the Wnt Signalling Pathway (Pathway Figure Optical Character Recognition, )
Study: PMC2464594
Link: https://pfocr.wikipathways.org/figures/PMC2464594__F4.html
Set type: pathway

Genes (12):
SIAH1, SKP1, CUL1, APC, CER1, NLK, PPARG, GSK3B, LRP5, PROC, WIF1, RBX1
